Organism: Drosophila melanogaster
Source: Alliance of Genome Resources disease annotations
Evidence codes: IEA electronic annotation

Associated genes (1):
- P5cr-2 (Pyrroline-5-carboxylate reductase-like 2): implicated via orthology, IEA based on PYCR2 (Hsa)

Disease: hypomyelinating leukodystrophy 10
A hypomyelinating leukodystrophy characterized by autosomal recessive inheritance of progressive postnatal microcephaly, severely delayed psychomotor development and hypomyelination that has material basis in homozygous mutation in the PYCR2 gene on chromosome 1q42.
Identifier: DOID:0060788
Synonyms: HLD10
Parent terms: is a autosomal recessive disease; is a hypomyelinating leukodystrophy
